# regulation of cell cycle G2/M phase transition (GO:1902749)

Organism: Mus musculus
Source: miEAA, GO Annotations indirect mature

microRNAs (22):
mmu-miR-10a-5p, mmu-miR-10b-5p, mmu-miR-1195, mmu-miR-1199-5p, mmu-miR-122-5p, mmu-miR-138-5p, mmu-miR-298-5p, mmu-miR-3082-5p, mmu-miR-3089-5p, mmu-miR-339-5p, mmu-miR-3475-3p, mmu-miR-363-5p, mmu-miR-3961, mmu-miR-5114, mmu-miR-5133, mmu-miR-5135, mmu-miR-546, mmu-miR-665-3p, mmu-miR-706, mmu-miR-709, mmu-miR-804, mmu-miR-876-5p
